GO0043559 insulin binding
Mus musculus, miEAA, miRWalk GO mature

microRNAs (14):
- mmu-let-7b-5p
- mmu-miR-133a-3p
- mmu-miR-15a-5p
- mmu-miR-1a-3p
- mmu-miR-223-3p
- mmu-miR-297a-5p
- mmu-mir-29a
- mmu-miR-30e-5p
- mmu-miR-324-3p
- mmu-miR-340-5p
- mmu-miR-34b-5p
- mmu-miR-425-5p
- mmu-miR-758-3p
- mmu-miR-7b-5p
